# Southeast Asian ovalocytosis

Organism: Homo sapiens
Source: Orphanet rare diseases and associated genes

Southeast Asian ovalocytosis (SAO) is a rare hereditary red cell membrane defect characterized by the presence of oval-shaped erythrocytes and with most patients being asymptomatic or occasionally manifesting with mild symptoms such as pallor, jaundice, anemia and gallstones.

Associated genes (1):
- SLC4A1 (solute carrier family 4 member 1 (Diego blood group)): disease-causing germline mutation(s), PMID:23664421 PMID:23339107

Identifier: ORPHA:98868
Parent terms: is a Hereditary stomatocytosis
